Set: Heschl's gyrus, left
Species: Homo sapiens
Database: Harmonizome dataset Allen Brain Atlas Adult Human Brain Tissue Gene Expression Profiles
Set type: tissue
Association: gene-tissue associations by differential expression of gene across tissues
Measurement: gene expression by microarray

High expression (40):
DMRT3, CCL1, BMP8A, ZSCAN5B, BMP8B, HHIPL2, VIPR2, ITGA11, SGCG, ISLR, CEMIP, TTC29, ATP8B1, VSTM2A, HLF, OR2M5, EDNRA, IGFBP2, AREG, HDAC4, UCMA, LYSMD4, LOC389332, OR52K2, PXDNL,
IFT172, CFHR4, PPL, TRIM54, DCSTAMP, IGFL4, IL36B, HIVEP2, VWA2, FGF18, SLC25A12, LMOD3, SEMA3A, ATP2B2, HPSE

Low expression (163):
RABL3, SLC44A3, AMBP, TULP2, IGFBP1, MIR99AHG, RHOD, ACSM5, FCGR3B, RSPH14, POU4F1, ELK3, TUBB2B, OLIG3, SERF2, RFX2, OAZ3, GPR39, MASP1, PALD1, LINC02078, LCN12, SMO, EPHX2, IL20RB,
S100A13, ONECUT1, MLC1, S100A14, ECRG4, TRAF3IP2, AXL, SLC19A1, ALDH9A1, DEFB128, TRIL, FZD1, ZP2, PHKG1, OTX2, TMPRSS3, BMPR1B, FCMR, CYB5R1, RAB13, EPHA8, APOBEC3F, RAB39A, NOBOX, SNX31,
IL17RB, ACOX2, SULT1C4, MPO, ATP1B2, PROCA1, HKDC1, PRKACG, SPACA5, GPR31, RNASE4, TTPA, PCDHGC3, RANBP3, RD3, VAX2, GPRC5C, SYPL2, ZC3H8, LPAR4, EGF, APOE, PRR5-ARHGAP8, NECTIN2, C22orf42,
FXYD1, FAM167A-AS1, DNAH3, PRRG4, PIPOX, POM121L4P, CHDH, DHRS2, ZNF442, ELOA3P, S100A2, MAT1A, PPP1R1C, HSD17B14, NR0B2, PLSCR4, PDCD4-AS1, ADIG, GRID2, HEY1, CLTRN, OBP2B, PLCD3, PGM5-AS1, TMEM213,
SFRP5, TTTY3B, SLC22A6, H2AC25, TXNRD3, CDH16, ZNF219, TMEM238, BCL7C, SYCE3, DHRSX, C3orf70, TMCO4, CNN3, EMP3, LOC100131294, C3orf52, NEBL, NKAIN4, TIMP4, FGGY, FAM201B, CCNJL, PRRX1, GJB2,
FABP5, NLRP6, OR4X2, INS, MT1F, TEKTL1, TAT, EDNRB, RAB20, ACTRT2, MYOZ1, S100A16, MAGEC1, PLAC4, SCUBE2, LRRC3, LINC00205, TTC23, PLEKHG7, CCDC85C, FYB2, GPR143, OR1K1, AGT, PLD2,
EPHX1, RAVER2, ZFAND3, ARHGEF35, NDST4, PI15, DEUP1, LHX9, ELMOD2, HOXA2, MYOM1, GIP, FABP5P3
